WAY-604116
Homo sapiens, Probes & Drugs

Targets (4):
- CYP17A1 (cytochrome P450 family 17 subfamily A member 1): biochemical pActivity 5.46
- ALDH1A1 (aldehyde dehydrogenase 1 family member A1): biochemical pActivity 4.55
- FTL (ferritin light chain): biochemical pActivity 5.1
- CYP19A1 (cytochrome P450 family 19 subfamily A member 1): biochemical pActivity 5.82
